430 genes associated with Pain from the Pain Genes Database (current 4/12/2020)
Homo sapiens, Enrichr library Enrichr Users Contributed Lists 2020

Set type: gene lists contributed by users
Resource: https://maayanlab.cloud/Enrichr

Genes (401):
PIP5K1A, F2R, STK39, GABRG2, NR2F6, MAP2K1, LPAR1, GLA, LPAR5, PIP5K1C, GABBR2, RGS9, CDK5R1, C5AR1, GPR55, GPR84, HCRT, CCR5, PRKAA2, RUNX1, EPHX2, PRKG1, SSTR4, ST8SIA1, CD40,
CHRM4, GRIN2A, PMP22, CTSS, STX1A, HRH3, IFNG, POR, PPP1R9B, GNAZ, LCN2, ADCY5, NMUR2, PRKCD, CD274, PICK1, NBL1, ADRA2A, GNAQ, MYD88, MRGPRE, HCN2, GRK5, KIF1A, CHRM2,
CACNB3, CACNA1B, PTGS1, DUSP6, ESR2, NTRK1, NGFR, DICER1, DISC1, GAL, NGF, NPPC, SLC6A6, PER1, KCNIP3, KIT, GRIA1, DRD3, SLC6A4, TYRP1, GRIN2B, GRIN1, GRIA2, SCN11A, ITPR1,
DPP4, L1CAM, RAMP1, CHRFAM7A, SPP1, CCR2, PTH2, PLCB3, CACNG2, IL17A, ABCC4, OPRK1, GALR2, TRPV4, RASD2, IL1R1, PTGDS, DLG4, PCSK2, ECE2, SLC17A6, CASP1, NTS, BBS1, PRKAR1B,
TRPV1, APOE, P2RX4, NOX4, ENPP2, CSK, KLF11, CSF2, FSTL1, CCKBR, GLRA3, PENK, BBS4, HOXB8, YY1, RELN, HTR1A, CHRM1, OPRD1, KCNQ2, PTGER4, LAMA4, KCNK2, NFE2L2, F2RL1,
MAP2K3, GLRA2, CACNA1A, MGLL, TAC4, NPB, HTR1B, CASP6, DBH, MAPK9, EDNRB, PRL, P2RX2, PRLHR, TLR9, ADRA2C, CD14, TNF, PTGDR, POMC, IFNGR1, ARRB2, KCNJ5, CNR1, PTGS2,
BDNF, CHRNA4, SRR, ANXA1, P2RX3, KCNK10, PRNP, S100A10, ANXA2, PROKR1, HRH1, NF1, CCR7, CNGA3, NEDD4L, ANO1, KCNJ9, TRPM3, MMP24, SLC12A6, SRD5A1, GABRB3, CACNA1H, SLC32A1, PRKCA,
S100B, PTPRZ1, ADCYAP1, MAPK3, GALR1, KCNA1, SCN10A, TRPM8, NPEPPS, NOS2, TLR2, STOML3, DAO, NAV2, TAC1, GRIK1, AQP4, EDNRA, SLC15A2, ADORA1, IL10, F2RL3, PTGER2, TRPA1, ADCY8,
LXN, AGTR2, LGALS1, CX3CR1, CLOCK, CHRNA7, ADAM11, RGS4, FAAH, EGR1, AGER, NOS1, OSM, ANXA2P2, HTR3A, IL6ST, CTSB, IAPP, SESN2, FOXN1, LRP1, HCN1, PTGES, OPRM1, PTPN6,
NOX1, PLP1, S1PR3, PPARA, FOSB, ADRA1D, ICA1, MMP9, HDC, GRIN2D, GRM4, GABBR1, NTSR1, MAPK1, SLC12A2, PIK3CG, PTAFR, KCNJ3, COL9A1, PNOC, RABGGTA, GPR3, NOS3, HINT1, MICOS10-NBL1,
BDKRB2, MAPK8, NFKB1, SLC12A5, HTR2A, IL6, PTGFR, IDO1, MAP3K8, CRIP2, KCNK18, GFRA2, CSF2RB, CACNA1E, TH, DAB1, OXT, KCNK3, OPRL1, CHRNA5, PCSK6, RET, NMU, ADRB2, CACNA2D1,
PLCB4, CD4, GRK6, LEP, ABCC3, SPARC, PLCB1, PTGIR, ACHE, MME, LMX1B, SLC6A1, GJA1, IL1RAP, LYN, VIP, RAG2, PTGER1, GRM2, LEPR, GNAO1, CACNA1G, PRLR, DRD2, ADAMTS5,
NTSR2, EFNB1, TLR3, NPTX1, CYBB, AQP1, DTNBP1, SOD2, HDAC4, IL18, CALB1, NLGN2, CD38, PROK2, SLC6A2, MC1R, NT5E, PTGER3, THBS4, PDYN, TRPM2, GABRR1, MAPT, PRKCB, SLC17A8,
ADORA2A, KCNJ6, HMOX2, CAMK2A, CCL5, KLF7, SCN9A, IL33R, ADCYAP1R1, NDN, P2RY2, MIF, TLR5, FYN, GABRD, GRM5, MAPK10, ALOX5, CDK5, CXCR3, AVPR1A, NPY1R, GFAP, LPAR3, IRF8,
CYP19A1, DLG2, CAMK4, TRPV3, FRMPD4, P2RY1, PRX, NRG1, PIRT, PTN, EDN1, KCND2, PER2, PLCL1, BDKRB1, SLC17A7, NCAM1, CALCA, HRH2, GAD2, UCP2, SYN2, STARD13, ESR1, PRKCE,
ALOX12, GRIN3A, KCNT1, NPY, ADM, TLR4, BACE1, SHC1, KCNK9, CHRNB4, EFNB2, FMR1, BAMBI, CNR2, P2RX7, P2RY12, PTH2R, IKBKE, UCHL1, CHRNB2, ADORA3, NR2C2, RAG1, IL4, LYST,
SCN2B
